Organism: Gallus gallus
Source: Gene Ontology annotations
Aspect: biological process
Evidence codes: IBA biological aspect of ancestor; IEA electronic annotation; ISS sequence or structural similarity

Genes annotated directly (1):
- CENPW (centromere protein W): involved in, IEA; IBA

Genes annotated directly: involved in, IBA (50):
- SKA2P1
- TUBGCP5 (tubulin gamma complex associated protein 5)
- TUBB2B (tubulin beta 2B class IIb)
- TUBA1A (tubulin alpha 1a)
- NEDD1 (NEDD1 gamma-tubulin ring complex targeting factor)
- TUBGCP2 (tubulin gamma complex associated protein 2)
- GSG2 (germ cell associated 2, haspin)
- P09203
- TUBB4B (tubulin beta 4B class IVb)
- ATM (ATM serine/threonine kinase)
- LOC121108481 (spindle and kinetochore-associated protein 1-like)
- TUBB (tubulin beta class I)
- ATR (ATR serine/threonine kinase)
- P09645
- PPP2CB (protein phosphatase 2 catalytic subunit beta)
- P09652
- TUBGCP6 (tubulin gamma complex associated protein 6)
- A0A1L1RJP8
- ASPM (abnormal spindle microtubule assembly)
- TUBA4AL (tubulin alpha 4A like)
- WDHD1 (WD repeat and HMG-box DNA binding protein 1)
- P09642
- CENPT (centromere protein T)
- LOC100859737 (tubulin alpha-1A chain-like)
- A0A8V0XVF0
- PPP2CA (protein phosphatase 2 catalytic subunit alpha)
- MYB (MYB proto-oncogene, transcription factor)
- P09206
- P09644
- TUBA8B (tubulin alpha 8B)
- TUBE1 (tubulin epsilon 1)
- CDT1 (chromatin licensing and DNA replication factor 1)
- P09643
- SKA3 (spindle and kinetochore associated complex subunit 3)
- TUBGCP4 (tubulin gamma complex associated protein 4)
- TUBB1 (tubulin beta 1 class VI)
- TUBB2A (tubulin, beta 2A class IIa)
- ANAPC10 (anaphase promoting complex subunit 10)
- TUBAL3 (tubulin alpha like 3)
- SKA1 (spindle and kinetochore associated complex subunit 1)
- TUBA8A (tubulin alpha 8A)
- TUBD1 (tubulin delta 1)
- MYBL2 (MYB proto-oncogene like 2)
- PTPN6 (protein tyrosine phosphatase non-receptor type 6)
- TUBA3E (tubulin alpha-3 chain-like)
- TUBB6 (tubulin beta 6 class V)
- MYBL1 (MYB proto-oncogene like 1)
- TUBGCP3 (tubulin gamma complex associated protein 3)
- LOC100857858 (tubulin alpha-1C chain-like)
- LOC419429 (protein tyrosine phosphatase, non-receptor type 11-like)

Genes annotated directly: involved in, IEA (35):
ABRAXAS2, AURKB, BAP1, CCNO, CDC23, CENPC, CEP250, CLTCL1, CUL3, DIS3L2, FIRRM, KIF15, KIF18A, KIF18B, MIS12, NCAPD2, NEK2, NEK4, NRDE2, NUDT15, PHF13, PLK1, PRDM5, RECQL5, SETDB2,
SNX18, SNX33, SNX9, TBCD, USP16, WAPL, WEE1, WEE2, XRCC2, ZW10

Genes annotated directly: involved in, IBA; IEA (4):
- CLTC (clathrin heavy chain)
- CENPF (centromere protein F)
- NEK9 (NIMA related kinase 9)
- CENPE (centromere protein E)

Genes annotated directly: involved in, ISS (4):
ARPP19, ENSA, MASTL, PPP2R2D

Further genes annotated to more specific terms (287):
A0A8V0Z9W4, A0A8V0ZUU8, A0A8V1AD62, AAAS, ABCB1LA, ABRAXAS1, ACVR1B, AKAP8, AKAP8L, ANAPC1, ANAPC2, ANK3, ANKFN1, ANKFN1L, ANKLE2, ANLN, ARF1, ARHGEF10, ATF2, ATVR1, BBS4, BCCIP, BECN1, BIRC5, BLM,
BRCA1, BRCA2, BRCC3, BRE, BROX, BRSK1, BUB1, BUB1B, CCDC61, CCDC66, CCNA1, CCNA2, CCNB1, CCNB3, CCND1, CCND2, CCND3, CCNE1, CCNF, CCNG1, CCNI, CCNI2, CCNJ, CCNJL, CDC25A,
CDC27, CDCA8, CDCA9, CDK1, CDK10, CDK14, CDK2, CDK3, CDK5RAP2, CDK5RAP3, CDK6, CDKN1B, CENPA, CENPH, CENPI, CEP126, CEP192, CEP55, CEP57, CFAP100, CHAMP1, CHEK1, CHFR, CHMP1B, CHMP2A,
CHMP2B, CHMP3, CHMP4B, CHMP4C, CHMP5, CHMP7, CIB1, CIT, CKS1B, CKS2, CLASP2, CLSPN, CTDP1, DCTN1, DCTN2, DCTN6, DLGAP5, DNA2, DONSON, DTL, DYNC1H1, E2F3, E2F8, ECT2, EFHC1,
EME1, EME2, EML3, ENKD1, ESPL1, FAM110A, FANCD2, FBXL15, FBXO31, FBXO43, FOXM1, FZR1, GINS1, GJA1, GLTSCR2, GPR132, GPSM1, GPSM2, H3-3B, HDAC3, HINFP, HTT, HUS1, ILK, INCENP,
INCENPL, INO80, INTS3, IQGAP2, IQGAP3, IST1, ITGB1, KDM8, KHDRBS1, KIF11, KIF12, KIF14, KIF20B, KIF23, KIF2A, KIF4B, KLHDC8B, KLHL22, KNSTRN, KNTC1, LATS1, LATS2, LIG1, LOC101747338, LOC107057197,
LOC121107213, LOC121107214, LOC429032, LOC768589, LSM14A, MAD1L1, MAD2L1, MAP10, MAP1S, MAP9, MAPRE1, MBTPS1, MCM2, MCM3, MCM4, MCM6, MRE11, MRNIP, MSH6, MTMR3, MTMR4, MYC, MYH10, MZT1, NAA50,
NABP1, NABP2, NBN, NCAPD3, NCAPG, NCAPG2, NCAPH, NCAPH2, NDC80, NDE1, NDEL1, NEK11, NIPBL, NIPBLZ, NSFL1C, NSL1, NUDC, NUF2, NUMA1, NUP62CL, NUSAP1, PABIR1, PAFAH1B1, PCNA, PCNT,
PIBF1, PINX1, PKHD1, PLCB1, PLK2, PLK3, PMS2, POLA1, POLE, PRC1, PRICKLE1, PRKDC, PTPA, RAB11A, RAB35, RACGAP1, RAD17, RAD51, RAD9B, RAN, RCC1, RFWD3, RHOC, RINT1, ROCK2,
RPA2, RPS27L, RPS6KB1, RRS1, RTEL1, RTKN, SBDS, SDE2, SEH1L, SETD2, SKP2, SMC2, SMC3, SMC4, SPAST, SPATA5L1, SPC25, SPDL1, SPG20, SPICE1, SPTBN1, STAG2, STIL, STMN1, TACC1,
TACC2, TACC3, TAF2, TAOK1, TAOK3, TBCE, TEX14, TICRR, TIMELESS, TIPIN, TK1, TOPBP1, TPD52L1, TPR, TPX2, TRIM36, TRIM71, TRIP13, TSNAX, TTK, UBXN2B, UHRF1, UIMC1, UNC119, USH1C,
USP22, USP37, VCP, VPS4A, VPS4B, WAC, WRAP73, ZFYVE19, ZFYVE26, ZNF207, ZNF830, ZWILCH

GO term: mitotic cell cycle
Progression through the phases of the mitotic cell cycle, the most common eukaryotic cell cycle, which canonically comprises four successive phases called G1, S, G2, and M and includes replication of the genome and the subsequent segregation of chromosomes into daughter cells. In some variant cell cycles nuclear replication or nuclear division may not be followed by cell division, or G1 and G2 phases may be absent.
Identifier: GO:0000278
Parent terms: is a cell cycle
Child terms with annotated genes: endomitotic cell cycle (1); cell cycle comprising mitosis without cytokinesis (1); mitotic cell cycle process (315)
